Gene set: Gonadal dysgenesis XX type deafness
Species: Homo sapiens
Database: Enrichr library DisGeNET
Set type: genes associated with a disease
Resource: https://www.disgenet.org

Genes (11):
CLPP, ERAL1, HARS1, HARS2, HSD17B4, LARS1, LARS2, LARS2-AS1, SPINT2, TBC1D24, TWNK
